Organism: Homo sapiens
Source: Harmonizome dataset HMDB Metabolites of Enzymes
Set type: metabolite
Association: protein-metabolite associations by manual literature curation
Measurement: association by literature curation

Genes (34):
APOA1, APOA4, APOA5, APOB, APOC3, APOE, CD36, CEL, CES1, CETP, CPT1A, CPT1B, CPT2, DGAT1, DGAT2, LIPA, LIPC, LIPE, LIPF, LIPG, LPL, MGLL, MOGAT1, MOGAT2, MOGAT3,
MTTP, P4HB, PLB1, PNLIP, PNLIPRP1, PNLIPRP2, PNPLA3, PNPLA4, SLC27A1

Gene list: TG(16:1(9Z)/20:5(5Z,8Z,11Z,14Z,17Z)/18:3(9Z,12Z,15Z))
Link: http://www.hmdb.ca/metabolites/HMDB49000
